Organism: Mus musculus
Source: Alliance of Genome Resources disease annotations
Evidence codes: IEA electronic annotation

Associated genes (20):
- H2-Q1 (histocompatibility 2, Q region locus 1): implicated via orthology, IEA based on HLA-B (Hsa)
- H2-M2 (histocompatibility 2, M region locus 2): implicated via orthology, IEA based on HLA-B (Hsa)
- Il10 (interleukin 10): implicated via orthology, IEA based on IL10 (Hsa) | marker via orthology, IEA based on IL10 (Hsa)
- H2-M10.4 (histocompatibility 2, M region locus 10.4): implicated via orthology, IEA based on HLA-B (Hsa)
- H2-Q4 (histocompatibility 2, Q region locus 4): implicated via orthology, IEA based on HLA-B (Hsa)
- H2-Q6 (histocompatibility 2, Q region locus 6): implicated via orthology, IEA based on HLA-B (Hsa)
- H2-Q10 (histocompatibility 2, Q region locus 10): implicated via orthology, IEA based on HLA-B (Hsa)
- H2-L (histocompatibility 2, D region locus L): implicated via orthology, IEA based on HLA-B (Hsa)
- H2-D1 (histocompatibility 2, D region locus 1): implicated via orthology, IEA based on HLA-B (Hsa)
- Col1a1 (collagen, type I, alpha 1): marker via orthology, IEA based on COL1A1 (Hsa)
- Tnf (tumor necrosis factor): implicated via orthology, IEA based on TNF (Hsa)
- H2-M3 (histocompatibility 2, M region locus 3): implicated via orthology, IEA based on HLA-B (Hsa)
- Il17a (interleukin 17A): marker via orthology, IEA based on IL17A (Hsa)
- H2-T23 (histocompatibility 2, T region locus 23): implicated via orthology, IEA based on HLA-B (Hsa)
- H2-Q7 (histocompatibility 2, Q region locus 7): implicated via orthology, IEA based on HLA-B (Hsa)
- H2-M10.2 (histocompatibility 2, M region locus 10.2): implicated via orthology, IEA based on HLA-B (Hsa)
- H2-Q8 (histocompatibility 2, Q region locus 8): implicated via orthology, IEA based on HLA-B (Hsa)
- H2-Q2 (histocompatibility 2, Q region locus 2): implicated via orthology, IEA based on HLA-B (Hsa)
- H2-K1 (histocompatibility 2, K1, K region): implicated via orthology, IEA based on HLA-B (Hsa)
- H2-M10.1 (histocompatibility 2, M region locus 10.1): implicated via orthology, IEA based on HLA-B (Hsa)

Disease: trachoma
A commensal bacterial infectious disease that results in infection located in eye, has material basis in Chlamydia trachomatis (A, B, Ba and C serovars), which is transmitted by contact with eye discharge from the infected person and transmitted by congenital method. The infection causes eyelid to turn inward which makes eyelashes to scratch the cornea.
Identifier: DOID:11265
Synonyms: active stage trachoma; Egyptian ophthalmia; trachoma dubium; trachomas
Parent terms: is a commensal bacterial infectious disease; is a corneal disease; is a chlamydia; is a bacterial conjunctivitis
